Chondrocytes
Homo sapiens, xCell

Signature 1 from ENCODE (20):
COMP ZNF471 PRELP ARL1 ISLR MPHOSPH6 ACAN PODNL1 SCRG1 TBX4 SNUPN PGK1 MORF4L2 OGN LAPTM4A COL14A1 ERG FBXW11 RGS11 REM1

Signature 2 from ENCODE (23):
- ARL1 (ARF like GTPase 1)
- PRELP (proline and arginine rich end leucine rich repeat protein)
- GOSR2 (golgi SNAP receptor complex member 2)
- REM1 (RRAD and GEM like GTPase 1)
- RGS11 (regulator of G protein signaling 11)
- LAPTM4A (lysosomal protein transmembrane 4 alpha)
- PODNL1 (podocan like 1)
- COMP (cartilage oligomeric matrix protein)
- FBXW11 (F-box and WD repeat domain containing 11)
- GLG1 (golgi glycoprotein 1)
- ERG (ETS transcription factor ERG)
- OGN (osteoglycin)
- COL14A1 (collagen type XIV alpha 1 chain)
- SCRG1 (stimulator of chondrogenesis 1)
- ACAN (aggrecan)
- MPHOSPH6 (M-phase phosphoprotein 6)
- TBX4 (T-box transcription factor 4)
- PGK1 (phosphoglycerate kinase 1)
- SNUPN (snurportin 1)
- ZNF471 (zinc finger protein 471)
- PTP4A2 (protein tyrosine phosphatase 4A2)
- ISLR (immunoglobulin superfamily containing leucine rich repeat)
- MORF4L2 (mortality factor 4 like 2)

Signature 3 from ENCODE (47):
ACAN ANGPTL7 CCNB1 CILP COL10A1 COL14A1 COL5A3 COMP CRTAC1 CSNK1A1 DSTN DYNLRB1 ERG FBXW11 FOXD2 FZD9 GDF5 HSPB7 IQSEC2 ISLR LAPTM4A LPAR4 LRRC15 MORF4L2 MPHOSPH6
MYOC NDFIP1 NFATC4 NKX3-1 NPLOC4 OMD PODNL1 PRELP PRG4 PTP4A2 REM1 SCRG1 SLC38A3 SNUPN STAT2 TBX4 TMEM59 TNFSF11 TNXB WASL WWP2 ZNF471

Signature 1 from FANTOM (193):
ADRA1D, RAB3A, GDF5, ZBTB16, SNTB2, TACR3, MIER2, MYH13, COL5A3, SCFD1, IRGC, NCOR2, PJA2, LTBR, FGF7, YIPF2, ZFAND3, MIF, PYY, SPIN1, ACAN, ABCC9, ECPAS, CTRB2, NRBF2,
CDIPT, S100A6, CILP, PRDX4, RGR, LEP, IGF1, SCRG1, WDR41, IDUA, SPAG9, GLT8D1, IFT46, SGCD, NXPH3, CNIH4, KDELR1, ARCN1, SPATA7, GANAB, DPY19L4, PHLDB1, ZFTA, CAMLG, TM9SF1,
NEUROG2, TMEM59L, GORASP2, ERF, MCHR1, TMEM59, ELN, PRELP, TTC23, CMPK1, NGRN, CCN4, ETF1, SLC5A12, ZMYND11, PRG4, LRRC15, RNF11, ABI2, PDE3A, MLLT1, SERINC3, GMPPA, SLC13A4, RUNX2,
RIC8A, SEPTIN10, COL14A1, IL17B, CALCOCO2, IFNB1, ZNF471, CORIN, RUNX1, CCL27, CELA2B, PPIL6, MIOS, SNED1, ENO1, SLC26A10P, TSSK1B, IL17RC, HDLBP, EID1, OMD, SVEP1, NCKAP1, HOXD3, MAP4K5,
COL10A1, CDK2AP1, IBSP, PCDHGC3, TF, MKRN2, GRIA3, ZFPL1, ARL1, SNX13, KLHL26, PRL, COPA, DPT, TM2D1, UBXN6, FSHB, TRIM3, P4HB, OCRL, SSX1, SMAD5, OS9, DVL1, CACNA1C,
CABP1, PODNL1, CUL7, TUBG2, SEC61A1, COMP, BCL2L13, NFKBIL1, CYP19A1, SKIC3, GOLGA4, ERC1, NAALADL1, LAPTM4A, AK1, MAP3K6, FOXC2, CLEC3B, RANBP9, ADM2, TBC1D16, TMED7, DMWD, ACBD3, HSPB7,
OTUD7B, PFN2, PKNOX2, HDAC11, ROS1, POMT2, COPB1, PGM1, PTH1R, OLAH, MAST2, BAG3, ISLR, SLC41A3, NPHP4, TMED10, PTPN11, KLF15, APOC3, NFATC4, EMILIN1, ANGPTL7, TCEAL4, TUB, ARNT,
PRRC1, FNDC3A, ABCD1, OGN, MLN, PRKRA, CACNB1, HAS1, TBC1D9B, YIF1A, FTO, POFUT2, ZNF358, TNNT3, OTOF, KRT10, YAP1, COPS8

Signature 2 from FANTOM (107):
ABCC9 ACAN ADM2 ADRA1D AK1 ANGPTL7 APOC3 ARNT BAG3 BCL2L13 CABP1 CACNA1C CALCOCO2 CAMLG CCN4 CDIPT CILP CLEC3B COL10A1 COL14A1 COL5A3 COMP COPA COPS8 CORIN
CUL7 CYP19A1 DPT DVL1 EID1 ELN EMILIN1 ERF FGF7 FTO GANAB GDF5 GLT8D1 GRIA3 HAS1 HDLBP HSPB7 IBSP IFNB1 IFT46 IL17B IL17RC ISLR KDELR1 KLHL26
LAPTM4A LRRC15 MAP3K6 MAP4K5 MIF MKRN2 MLLT1 NCKAP1 NFATC4 NFKBIL1 NPHP4 NXPH3 OGN OLAH OMD P4HB PCDHGC3 PHLDB1 PJA2 PKNOX2 PODNL1 POMT2 PRELP PRG4 PRKRA
PRRC1 PTH1R PYY RIC8A RUNX1 RUNX2 SCRG1 SEPTIN10 SKIC3 SNED1 SPATA7 SPIN1 SVEP1 TCEAL4 TM9SF1 TMED10 TMED7 TMEM59L TTC23 TUB TUBG2 UBXN6 WDR41 YIF1A YIPF2
ZBTB16 ZFAND3 ZFPL1 ZFTA ZMYND11 ZNF358 ZNF471

Signature 3 from FANTOM (108):
- EID1 (EP300 interacting inhibitor of differentiation 1)
- RNF11 (ring finger protein 11)
- PODNL1 (podocan like 1)
- PDE3A (phosphodiesterase 3A)
- CALCOCO2 (calcium binding and coiled-coil domain 2)
- BAG3 (BAG cochaperone 3)
- CDIPT (CDP-diacylglycerol--inositol 3-phosphatidyltransferase)
- ENO1 (enolase 1)
- KDELR1 (KDEL endoplasmic reticulum protein retention receptor 1)
- EMILIN1 (elastin microfibril interfacer 1)
- ARL1 (ARF like GTPase 1)
- HDLBP (high density lipoprotein binding protein)
- MCHR1 (melanin concentrating hormone receptor 1)
- NCKAP1 (NCK associated protein 1)
- PYY (peptide YY)
- P4HB (prolyl 4-hydroxylase subunit beta)
- TMEM59L (transmembrane protein 59 like)
- SGCD (sarcoglycan delta)
- LRRC15 (leucine rich repeat containing 15)
- ABCC9 (ATP binding cassette subfamily C member 9)
- IGF1 (insulin like growth factor 1)
- CDK2AP1 (cyclin dependent kinase 2 associated protein 1)
- COMP (cartilage oligomeric matrix protein)
- ANGPTL7 (angiopoietin like 7)
- TUBG2 (tubulin gamma 2)
- ADRA1D (adrenoceptor alpha 1D)
- LAPTM4A (lysosomal protein transmembrane 4 alpha)
- ZNF358 (zinc finger protein 358)
- SPATA7 (spermatogenesis associated 7)
- NPHP4 (nephrocystin 4)
- COL10A1 (collagen type X alpha 1 chain)
- PKNOX2 (PBX/knotted 1 homeobox 2)
- COL5A3 (collagen type V alpha 3 chain)
- CORIN (corin, serine peptidase)
- ZFPL1 (zinc finger protein like 1)
- ELN (elastin)
- MLLT1 (MLLT1 super elongation complex subunit)
- YAP1 (Yes1 associated transcriptional regulator)
- CLEC3B (C-type lectin domain family 3 member B)
- KLHL26 (kelch like family member 26)
- SERINC3 (serine incorporator 3)
- PRELP (proline and arginine rich end leucine rich repeat protein)
- ERF (ETS2 repressor factor)
- GDF5 (growth differentiation factor 5)
- KLF15 (KLF transcription factor 15)
- NXPH3 (neurexophilin 3)
- POMT2 (protein O-mannosyltransferase 2)
- CUL7 (cullin 7)
- NFATC4 (nuclear factor of activated T cells 4)
- TF (transferrin)
- CYP19A1 (cytochrome P450 family 19 subfamily A member 1)
- HAS1 (hyaluronan synthase 1)
- LEP (leptin)
- OGN (osteoglycin)
- CCN4 (cellular communication network factor 4)
- FSHB (follicle stimulating hormone subunit beta)
- DPT (dermatopontin)
- PHLDB1 (pleckstrin homology like domain family B member 1)
- TMED10 (transmembrane p24 trafficking protein 10)
- CACNA1C (calcium voltage-gated channel subunit alpha1 C)
- SKIC3 (SKI3 subunit of superkiller complex)
- COPS8 (COP9 signalosome subunit 8)
- NRBF2 (nuclear receptor binding factor 2)
- TNNT3 (troponin T3, fast skeletal type)
- IDUA (alpha-L-iduronidase)
- PJA2 (praja ring finger ubiquitin ligase 2)
- ZBTB16 (zinc finger and BTB domain containing 16)
- RUNX1 (RUNX family transcription factor 1)
- PGM1 (phosphoglucomutase 1)
- IL17RC (interleukin 17 receptor C)
- SNX13 (sorting nexin 13)
- ISLR (immunoglobulin superfamily containing leucine rich repeat)
- GLT8D1 (glycosyltransferase 8 domain containing 1)
- SNED1 (sushi, nidogen and EGF like domains 1)
- BCL2L13 (BCL2 like 13)
- ACAN (aggrecan)
- OMD (osteomodulin)
- COL14A1 (collagen type XIV alpha 1 chain)
- CAMLG (calcium modulating ligand)
- WDR41 (WD repeat domain 41)
- PRG4 (proteoglycan 4)
- MKRN2 (makorin ring finger protein 2)
- PRRC1 (proline rich coiled-coil 1)
- MAP3K6 (mitogen-activated protein kinase kinase kinase 6)
- SNTB2 (syntrophin beta 2)
- GANAB (glucosidase II alpha subunit)
- GOLGA4 (golgin A4)
- ZFTA (zinc finger translocation associated)
- SCRG1 (stimulator of chondrogenesis 1)
- OS9 (OS9 endoplasmic reticulum lectin)
- YIPF2 (Yip1 domain family member 2)
- IBSP (integrin binding sialoprotein)
- CILP (cartilage intermediate layer protein)
- HSPB7 (heat shock protein family B (small) member 7)
- DVL1 (dishevelled segment polarity protein 1)
- NFKBIL1 (NFKB inhibitor like 1)
- AK1 (adenylate kinase 1)
- OLAH (oleoyl-ACP hydrolase)
- SEPTIN10 (septin 10)
- MAP4K5 (mitogen-activated protein kinase kinase kinase kinase 5)
- HDAC11 (histone deacetylase 11)
- GRIA3 (glutamate ionotropic receptor AMPA type subunit 3)
- TCEAL4 (transcription elongation factor A like 4)
- SEC61A1 (SEC61 translocon subunit alpha 1)
- FGF7 (fibroblast growth factor 7)
- KRT10 (keratin 10)
- FNDC3A (fibronectin type III domain containing 3A)
- UBXN6 (UBX domain protein 6)

Signature 1 from HPCA (16):
- ERG (ETS transcription factor ERG)
- ISLR (immunoglobulin superfamily containing leucine rich repeat)
- SCRG1 (stimulator of chondrogenesis 1)
- REM1 (RRAD and GEM like GTPase 1)
- COMP (cartilage oligomeric matrix protein)
- MORF4L2 (mortality factor 4 like 2)
- HSPB7 (heat shock protein family B (small) member 7)
- DSTN (destrin, actin depolymerizing factor)
- TBX4 (T-box transcription factor 4)
- PRELP (proline and arginine rich end leucine rich repeat protein)
- CSNK1A1 (casein kinase 1 alpha 1)
- COL14A1 (collagen type XIV alpha 1 chain)
- ACAN (aggrecan)
- MPHOSPH6 (M-phase phosphoprotein 6)
- PODNL1 (podocan like 1)
- NFATC4 (nuclear factor of activated T cells 4)

Signature 2 from HPCA (12):
ERG, TBX4, MPHOSPH6, COMP, ISLR, REM1, PRELP, COL14A1, LBP, SCRG1, ACAN, HSPB7

Signature 3 from HPCA (11):
- ACAN (aggrecan)
- COL14A1 (collagen type XIV alpha 1 chain)
- COMP (cartilage oligomeric matrix protein)
- ERG (ETS transcription factor ERG)
- ISLR (immunoglobulin superfamily containing leucine rich repeat)
- MPHOSPH6 (M-phase phosphoprotein 6)
- PRELP (proline and arginine rich end leucine rich repeat protein)
- REM1 (RRAD and GEM like GTPase 1)
- RGS11 (regulator of G protein signaling 11)
- SCRG1 (stimulator of chondrogenesis 1)
- TBX4 (T-box transcription factor 4)
